Organism: Homo sapiens
Source: Rat Genome Database disease ontology annotations
Evidence codes: EXP inferred from experiment; IAGP association of genotype and phenotype

Genes annotated directly (1):
- FAM111A (FAM111 trypsin like peptidase A): EXP from CTD; IAGP from OMIM; IAGP from ClinVar PMID:23684011; 2 more

Disease: Gracile Bone Dysplasia
Identifier: DOID:9008032
Synonyms: GCLEB; Habrodysplasia; lethal skeletal dysplasia with gracile bones; Osteocraniosplenic syndrome; Osteocraniostenosis
Parent terms: is a bone development disease; is a Craniofacial Abnormalities
